PD228735
Homo sapiens, Probes & Drugs

Targets (12):
- NPY1R (neuropeptide Y receptor Y1): biochemical pActivity 5.28
- LMNA (lamin A/C): biochemical pActivity 4.55
- RAB9A (RAB9A, member RAS oncogene family): biochemical pActivity 5.8
- HPGD (15-hydroxyprostaglandin dehydrogenase): biochemical pActivity 4.55
- NPY2R (neuropeptide Y receptor Y2): cellular pActivity 5.36
- ALDH1A1 (aldehyde dehydrogenase 1 family member A1): biochemical pActivity 4.5
- FFP: biochemical pActivity 4.85
- RORC (RAR related orphan receptor C): biochemical pActivity 5.05
- KDM4E (lysine demethylase 4E): biochemical pActivity 4.5
- WRN (WRN RecQ like helicase): biochemical pActivity 8.0
- SMN1 (survival of motor neuron 1, telomeric): biochemical pActivity 4.6
- MAPT (microtubule associated protein tau): biochemical pActivity 4.75
